# Glycosylphosphatidylinositol Biosynthesis Defect 1

Organism: Rattus norvegicus
Source: Rat Genome Database disease ontology annotations
Evidence codes: ISO sequence orthology

Genes annotated directly (1):
- Pigm (phosphatidylinositol glycan anchor biosynthesis, class M): ISO from OMIM; ISO from ClinVar PMID:25741868

Identifier: DOID:9007061
Synonyms: GPIBD1; HYPERCOAGULABILITY SYNDROME DUE TO GLYCOSYLPHOSPHATIDYLINOSITOL DEFICIENCY; PIGM-RELATED CONDITION
Parent terms: is a Glycosylphosphatidylinositol Deficiency
